microRNA set: CACUL1
Species: Homo sapiens
Database: miEAA, miRTarBase mature

microRNAs (58):
hsa-miR-105-5p, hsa-miR-106b-3p, hsa-miR-124-3p, hsa-miR-15a-5p, hsa-miR-15b-5p, hsa-miR-16-5p, hsa-miR-195-5p, hsa-miR-203b-3p, hsa-miR-218-5p, hsa-miR-29b-1-5p, hsa-miR-3187-3p, hsa-miR-329-3p, hsa-miR-342-5p, hsa-miR-362-3p, hsa-miR-3660, hsa-miR-3691-3p, hsa-miR-3941, hsa-miR-424-5p, hsa-miR-4282, hsa-miR-4435, hsa-miR-4455, hsa-miR-4524a-5p, hsa-miR-4524b-5p, hsa-miR-4526, hsa-miR-4635,
hsa-miR-4651, hsa-miR-4664-5p, hsa-miR-4680-5p, hsa-miR-4701-5p, hsa-miR-4781-3p, hsa-miR-4796-5p, hsa-miR-497-5p, hsa-miR-503-5p, hsa-miR-520d-5p, hsa-miR-524-5p, hsa-miR-548s, hsa-miR-549a-3p, hsa-miR-588, hsa-miR-603, hsa-miR-608, hsa-miR-646, hsa-miR-6719-3p, hsa-miR-6730-3p, hsa-miR-6737-5p, hsa-miR-6747-5p, hsa-miR-6757-3p, hsa-miR-6764-3p, hsa-miR-6790-3p, hsa-miR-6812-5p, hsa-miR-6819-5p,
hsa-miR-6821-3p, hsa-miR-6824-3p, hsa-miR-6838-5p, hsa-miR-7155-5p, hsa-miR-7158-3p, hsa-miR-7853-5p, hsa-miR-8485, hsa-miR-92a-3p
